Organism: Xenopus tropicalis
Source: Gene Ontology annotations
Aspect: cellular component
Evidence codes: IBA biological aspect of ancestor

Genes annotated directly: part of, IBA (7):
ahr, ahrr, arnt, arnt2, bmal1, bmal2, cep170

GO term: aryl hydrocarbon receptor complex
A protein complex that acts as an aryl hydrocarbon (Ah) receptor. Cytosolic and nuclear Ah receptor complexes have different subunit composition, but both contain the ligand-binding subunit AhR.
Identifier: GO:0034751
Synonyms: AhR complex; AHRC
Parent terms: is a signaling receptor complex; is a intracellular protein-containing complex
